PC(18:3(9Z,12Z,15Z)/22:6(4Z,7Z,10Z,13Z,16Z,19Z))
Homo sapiens, Harmonizome dataset HMDB Metabolites of Enzymes

Link: http://www.hmdb.ca/metabolites/HMDB08222
Set type: metabolite
Association: protein-metabolite associations by manual literature curation
Measurement: association by literature curation

Genes (77):
SCGB1A1, PCTP, PLA2G4E, ATP10B, PLSCR1, PLA2G4C, PITPNM1, ATP8A1, ABCB4, PLA2G3, MOGAT2, PLD1, LPCAT2, BDH1, PLA2G12B, LPCAT1, PLA2G2A, PITPNA, ATP8B4, LPCAT3, PLD3, PLSCR3, PLSCR4, PTDSS1, PLA2G4D,
PCYT1A, ATP11A, ATP11B, PLSCR2, PLA2G2F, PLA2G5, PNPLA6, LYPLA1, PLB1, PLA2G15, PITPNB, PLA2G4A, PLA2G2C, LCAT, CLC, PLA2G1B, APOA5, PCYT1B, CEPT1, PEBP1, ARFGAP1, ATP8B1, ATP10A, PLA2G4B, PEBP4,
PLCD3, PITPNM2, SGMS2, PLD2, ATP10D, ATP11C, PLA2G2E, PLD6, PLTP, PLSCR5, PLD4, PITPNM3, PLA2G10, ATP9A, PLA2G6, PLA2G4F, PLA2G12A, CHKA, PLA2G2D, ATP8B3, LYPLA2, LRAT, ATP8A2, SGMS1, ATP8B2,
PEMT, CHPT1
